Organism: Danio rerio
Source: Alliance of Genome Resources disease annotations
Evidence codes: IEA electronic annotation

Associated genes (1):
- kics2 (KICSTOR subunit 2): implicated via orthology, IEA based on KICS2 (Hsa)

Disease: autosomal recessive intellectual developmental disorder 83
An autosomal recessive intellectual developmental disorder characterized by global developmental delay with mildly delayed walking (by a few years), mild to moderate intellectual disability, and poor or absent speech that has material basis in homozygous or compound heterozygous mutation in the KICS2 gene on chromosome 12q14.
Identifier: DOID:0061114
Synonyms: MRT83
Parent terms: is a autosomal recessive intellectual developmental disorder
